Organism: Homo sapiens
Source: Harmonizome dataset NURSA Protein-Protein Interactions
Set type: interacting protein
Association: protein-protein associations by co-occurrence of proteins in complexes recovered using IP-MS
Measurement: protein complex by immuno-precipitation followed by mass spectrometry

Genes (2):
- TERF2 (telomeric repeat binding factor 2)
- TERF2IP (TERF2 interacting protein)

Gene list: TINF2
TERF1 (TRF1)-interacting nuclear factor 2. This gene encodes one of the proteins of the shelterin, or telosome, complex which protects telomeres by allowing the cell to distinguish between telomeres and regions of DNA damage. The protein encoded by this gene is a critical part of shelterin; it interacts with the three DNA-binding proteins of the shelterin complex, and it is important for assembly of the complex. Mutations in this gene cause dyskeratosis congenita (DKC), an inherited bone marrow failure syndrome. [provided by RefSeq, Mar 2010] (NCBI Entrez Gene Database, 26277)
Link: http://www.ncbi.nlm.nih.gov/gene/26277
